# FLUPHENAZINE

Organism: Homo sapiens
Source: DSigDB
Evidence: approved drug, ChEMBL activity

Targets (7):
- CBX1 (chromobox 1): Potency 6.0 nM
- CYP1A2 (cytochrome P450 family 1 subfamily A member 2): AC50 2511.89 nM; AC50 1000.0 nM
- CYP2D6 (cytochrome P450 family 2 subfamily D member 6 (gene/pseudogene)): AC50 1258.93 nM; Potency 631.0 nM; Potency 1258.9 nM; AC50 630.96 nM
- DRD1 (dopamine receptor D1): Potency 446.7 nM
- EHMT2 (euchromatic histone lysine methyltransferase 2): Potency 11220.2 nM
- TP53 (tumor protein p53): Potency 12589.3 nM
- USP1 (ubiquitin specific peptidase 1): Potency 56234.1 nM
